Bacterial DNA gyrase (Bact gyrase)
Therapeutic Target Database, successful target

Gene: Bact gyrA; Bact gyrB
Synonyms: DNA gyrase
Class: ATP-hydrolyzing DNA topoisomerase
Function: DNA gyrase negatively supercoils closed circular double- stranded DNA in an ATP-dependent manner and also catalyzes the interconversion of other topological isomers of double-stranded DNA rings, including catenanes and knotted rings.

Drugs by highest clinical status
Approved: Ofloxacin (modulator); Trovafloxacin (modulator); Grepafloxacin (modulator); Nemonoxacin; Norfloxacin (modulator); Besifloxacin (modulator); Finafloxacin (modulator); Levofloxacin (modulator); Gatifloxacin (modulator); Sparfloxacin (modulator); Gemifloxacin (modulator); Moxifloxacin (modulator); Prulifloxacin; Ciprofloxacin XR (modulator); Ozenoxacin (modulator)
Phase 3: AZD0914 (modulator); BAY-35-3377 (inhibitor); Pazufloxacin; Zabofloxacin (modulator)
Phase 2: WCK-771 (modulator); VB 1953; JNJ-32729463; TNP-2092; Sitafloxacin
Withdrawn from market: Temafloxacin (modulator)
Discontinued in Phase 3: OLAMUFLOXACIN MESILATE (modulator)
Discontinued in Phase 2: DANOFLOXACIN (modulator); 99mTc-ciprofloxacin (inhibitor); BAY-Y-3118 (modulator); Ro-23-9424 (modulator); CFC-222 (modulator); Cadrofloxacin (modulator); FANDOFLOXACIN HYDROCHLORIDE (modulator); A-86719.1 (modulator); DX-619 (modulator)
Discontinued in Phase 1: Cetefloxacin (modulator); GSK945237 (modulator); PD-131112 (modulator); AZD-5099 (modulator); DV-7751A (modulator)
Preclinical: Viquidacin (modulator)
Terminated: Clinafloxacin (modulator); Protosufloxacin (modulator); PD-117596 (modulator); Ro-23-7777 (modulator); CP-67015 (modulator); BMY-40062 (modulator); MF-5137 (modulator); S-34109 (modulator); KB-5246 (modulator); A-70826 (modulator); CBR-2092 (modulator)
Investigative: PD-117558 (modulator); NSFQ-105 (modulator)
